FOXD2 (forkhead box D2)
Homo sapiens, ChEA3 tissue library, muscle

Content: genes co-expressed with the factor in samples of this tissue

Co-expressed genes (300):
APOD, DCDC2C, ALLC, MIA, ADGRB1, ENTPD2, DAZ2, NR1H3, KIAA1755, DTX1, PODNL1, C4B, LRRC71, MAG, FMO1, ITGB4, FOXS1, LAG3, C4A, FGFBP2, GLI1, PTGDS, SAP25, CLDN1, CC2D1A,
SIPA1, RP11-613E4.5, AL589743.1, AC090954.5, CD22, SLCO1C1, SIN3B, MICALL2, TAC1, AC011515.2, PLEKHB1, OLFML2B, LTBP3, RNASET2, SLC26A10P, MAP3K6, PALM3, ZMYND15, FAM156B, ATP13A2, PLK5, GJB2, RP11-325P15.1, NAPSB, TRIB2,
PAPLN, ARHGEF25, LENG8, PHYHIP, MIR1199, DEF6, BRME1, PLEKHA4, MPPED1, EVL, ZNF488, GCGR, HAUS7, SLC25A35, FOXD1, LHFPL6, RUSC1, RAB3IL1, OAF, KCNIP1, MMP28, RAB4B, NR2F2, DENND6B, GLB1L2,
CDK5RAP3, VIT, HLA-DRB5, RP5-1052I5.2, CCDC74B, PCED1A, RP4-666O22.3, GSN, TMEM59L, TMEM198B, PAGR1, LCAT, CYGB, MESP2, ARHGAP33, RP4-800G7.2, PRR14, WFDC1, ARHGEF1, ADCY3, EYA2, PTCH2, ENKD1, SIGIRR, SHROOM1,
EML3, PHLDB1, TSPAN11, POM121L9P, INSRR, TTLL3, FBF1, CCNL2, PCGF2, KLHDC8A, PPT2-EGFL8, IRF3, GSDMD, EFNB1, TAF1C, SMARCD2, GNRH1, KCNK17, CSNK1E, ITPR3, FOXG1, GUSB, PCOLCE, RARG, GDI1,
XRCC3, WRAP73, CST3, TRAC, ETV4, RPS2, CROCC, PCDH8, ARRB2, GFI1, NADK, ACAD11, GALK1, LCNL1, TFAP2E, CLK2, STMN3, THBS4, CYBC1, LIME1, MEN1, NDOR1, MNX1, HDAC1, NPDC1,
PAXX, BMP8B, EXO1, NME3, LRCH4, NRXN2, CFAP410, GGT5, WDR90, TCIRG1, CKMT1B, ZIC5, CARMIL3, TAGAP, BARHL2, SPDYC, CDC7, ASF1B, PLCG1, FAM20C, DLX4, PTPN18, CD19, PEAR1, RP11-467J12.4,
OGFR, TNFRSF14, PNMA6A, NCAPG2, CKMT1A, PRB2, RP5-862P8.2, FOXC1, FEV, FANCA, SAXO4, NKX2-8, LRCOL1, INAFM1, ARF1, GPRIN1, PI4KAP1, SSBP4, OTX1, IFNGR2, ISL2, ELOCP20, FANCG, CDK10, NLGN2,
CEP164, CDC45, HOXD13, ITGB7, FANCI, ZNF783, NKX2-4, CDC25A, NCAPD3, PGBDF, TSNAXIP1, CRYGD, CTD-2021A8.3, PGGHG, GLA, DDX11, CDT1, NKX2-2, RPS4X, RCC2, RP11-22B23.1, HMX2, DAZ4, RAB36, NKX2-1,
MAP3K12, RFC5, CAMK1, SLC16A13, IDUA, RAD54L, ZIC2, RPL7A, INO80E, CXCL16, RNASEH2A, RHBDL3, NMU, PIDD1, FHIP1B, PKDCC, LTB4R, IFT27, PRDM13, INPP5E, ECRG4, LRRC75B, CCDC74A, TP73, RABL2A,
NGEF, LYZL1, IRS4, RUMY4, PYGL, TENM2, TYK2, RP6-24A23.6, GSTM3P1, PRPS2, IGFBP6, SRSF9, LY6E, TRIM11, CDK2, TEPSIN, NUP85, ADISSP, AL513122.1, RADX, RUMY2, RECQL4, PRSS30P, MYBL2, DTL,
STRADA, GABRD, CASP2, SMPD4, BLM, RHBDD2, KLRG2, DTX3, RHBDF1, ZNF503, E2F6P4, SFTA3, RNPEP, ST6GALNAC6, CSAD, RNF40, RFC3, AC008746.10, CYS1, HPRT1, TNS2, CDCA5, CARMIL2, ZWINT, MXRA8
